Relations of Homo sapiens ARHGAP12 in MSigDB transcription factor motif sets, through Pathway Commons

ARHGAP12 has its expression controlled by CBFA2T2; CBFA2T3; EGR4; ETS2; FOXF2; HNF1A; LEF1; MYB; MYC; PAX2; RUNX1; SP1; TFDP1.